Organism: Homo sapiens
Source: miEAA, miRBase Seed family mature

microRNAs (1):
hsa-miR-4304

microRNA set: CGGCAUG
